proliferative diabetic retinopathy
Homo sapiens, Alliance of Genome Resources disease annotations

This advanced, severe stage of diabetic retinopathy mainly occurs when many of the blood vessels in the retina close, preventing sufficient blood flow. In an attempt to supply blood to the area where the original vessels closed, the retina responds by growing new blood vessels, which is called neovascularization.

Identifier: DOID:13207
Synonyms: High risk PDR; High risk proliferative diabetic retinopathy; High risk proliferative retinopathy; PDR
Parent terms: is a diabetic retinopathy
Evidence codes: IAGP association of genotype and phenotype; IDA direct assay; IEA electronic annotation; IEP expression pattern; IMP mutant phenotype

Associated genes (26):
- ADIPOQ (adiponectin, C1Q and collagen domain containing): marker, IEP PMID:22563689
- AGER (advanced glycosylation end-product specific receptor): marker, IEP PMID:16364297
- BCOR (BCL6 corepressor): implicated, IDA PMID:26248552
- CALD1 (caldesmon 1): marker, IEP PMID:35692390
- CALU (calumenin): marker, IEP PMID:35692390
- CAT (catalase): marker, IEP PMID:24092995
- CCL2 (C-C motif chemokine ligand 2): implicated, IAGP PMID:23549806 | marker, IEP PMID:21850157
- CCN1 (cellular communication network factor 1): marker, IEP PMID:22160564
- COL5A2 (collagen type V alpha 2 chain): marker, IEP PMID:35692390
- COL6A3 (collagen type VI alpha 3 chain): marker, IEP PMID:35692390
- CORO1C (coronin 1C): marker, IEP PMID:35692390
- ENPP2 (ectonucleotide pyrophosphatase/phosphodiesterase 2): marker, IEP PMID:22864860
- FLT1 (fms related receptor tyrosine kinase 1): marker, IEP PMID:22868384
- IL6R (interleukin 6 receptor): marker, IEP PMID:17401618
- MAP3K8 (mitogen-activated protein kinase kinase kinase 8): marker, IEP PMID:28724746
- MIR423 (microRNA 423): marker, IEP PMID:31422516
- PDGFB (platelet derived growth factor subunit B): marker, IEP PMID:19799585
- PPARG (peroxisome proliferator activated receptor gamma): implicated, IMP PMID:18541841; IAGP PMID:23559865; IAGP PMID:19125195
- PTPN1 (protein tyrosine phosphatase non-receptor type 1): marker, IEP PMID:33627831
- RBP4 (retinol binding protein 4): marker, IEP PMID:20233518
- SERPINE1 (serpin family E member 1): marker, IEP PMID:23304115 | implicated, IAGP PMID:16416371
- SERPINF1 (serpin family F member 1): implicated, IDA PMID:11723044 | marker, IEP PMID:15059706
- SLIT2 (slit guidance ligand 2): marker, IEP PMID:28973045
- SRSF6 (serine and arginine rich splicing factor 6): implicated, IAGP PMID:21309690
- TIMM44 (translocase of inner mitochondrial membrane 44): marker, IEP PMID:22003103
- VEGFA (vascular endothelial growth factor A): implicated via orthology, IEA based on Vegfa (Rno)
